# proteasome regulatory particle, base subcomplex (GO:0008540)

Organism: Mus musculus
Source: miEAA, GO Annotations indirect mature

microRNAs (13):
mmu-miR-3085-3p mmu-miR-3087-3p mmu-miR-221-3p mmu-miR-129-1-3p mmu-miR-681 mmu-miR-337-3p mmu-miR-5135 mmu-miR-290a-5p mmu-miR-3470b mmu-miR-3064-5p mmu-miR-3099-3p mmu-miR-292a-5p mmu-miR-129-2-3p
